Organism: Candida tropicalis MYA-3404
Source: Gene Ontology annotations
Aspect: cellular component
Evidence codes: IEA electronic annotation

Genes annotated directly: located in, IEA (4):
CTRG_02445, LAP41, EBP1, YPT72

Further genes annotated to more specific terms (8):
- CTRG_03204 (uncharacterized protein)
- ROA1 (Roa1p)
- YVC1 (Yvc1p)
- FET33 (putative oxidoreductase)
- VPH1 (H(+)-transporting V0 sector ATPase subunit a)
- TFP1 (H(+)-transporting V1 sector ATPase subunit A)
- CTRG_04475 (phosphoinositide binding protein)
- CTRG_05951 (uncharacterized protein)

GO term: fungal-type vacuole
A vacuole that has both lytic and storage functions. The fungal vacuole is a large, membrane-bounded organelle that functions as a reservoir for the storage of small molecules (including polyphosphate, amino acids, several divalent cations (e.g. calcium), other ions, and other small molecules) as well as being the primary compartment for degradation. It is an acidic compartment, containing an ensemble of acid hydrolases. At least in S. cerevisiae, there are indications that the morphology of the vacuole is variable and correlated with the cell cycle, with logarithmically growing cells having a multilobed, reticulated vacuole, while stationary phase cells contain a single large structure.
Identifier: GO:0000324
Synonyms: vacuole, cell cycle-correlated morphology
Parent terms: is a storage vacuole; is a lytic vacuole
Child terms with annotated genes: fungal-type vacuole lumen (1); fungal-type vacuole membrane (7)
